Prenatal Lethality, Complete Penetrance MP:0011091
Mus musculus, Enrichr library MGI Mammalian Phenotype Level 4 2024

Set type: genes associated with a phenotype
Resource: http://www.informatics.jax.org/

Genes (340):
Stx4a, Wasf2, Pdgfra, Ccm2, Cdh1, Ugdh, Vangl2, Sting1, Ep400, Ppox, Stk39, Traf2, Ago2, Otx2, Trpm7, Dnmt3l, Polr2a, Ect2, Hba-x, Hdac1, Wapl, Mad1l1, Tfb1m, Becn1, Cxcl12,
Procr, Fancl, Slc25a17, Myc, Mycn, Senp2, Dmxl2, Ddx19b, Spag17, Tacc3, Ppp1r3c, Ptk2, Wnt1, Psmc1, Acad9, Tyr, Fbxw7, Uxt, Flt4, Enpp2, Nphp3, Ctnnb1, Atp6ap1, Rpl3, Commd1,
Lhx3, Rbpj, Tenm4, Tsc2, Cyp26a1, Sptlc2, Tubb2b, Prickle1, Hnrnpc, Bard1, Hyou1, Cyfip1, Cul3, Scn5a, Katna1, Sacm1l, Pogz, Ryr2, Smarce1, Rere, Itsn1, Zfp217, Fbxl19, Ddx19a, Gpi1,
Atad5, Ehmt2, Mesp1, Kras, Kit, Nlk, Sall1, Tbx6, Klf2, Mdm2, Dock1, Eng, Ezh2, Cand1, Spi1, Fn1, Wasl, Smarcb1, Dot1l, Zfat, Eif3e, Brca1, TMEM14B, Fosl1, Ppp4c,
Nfat5, Pax3, Prkar1a, Ppard, Mcm2, Gnb1, Nmnat1, Apc, Plec, Esrrb, Gars1, Jak2, Tmem41b, Pkd1, Nf1, THUMPD3-AS1, Mettl14, Tardbp, Ext1, Htt, Flcn, Bmp5, Xist, Dnm1l, Syvn1,
Gnb1l, Tbc1d24, Prdm6, Plpp3, Hoxa13, Ddx46, SLC2A14, Lats2, Pik3c2a, Mapkap1, Myh9, Gabpa, Wdr3, Rpl24, Trim28, Tmem107, Erbb3, Epb41l5, Bloc1s1, Ranbp2, Pex14, Akap13, Secisbp2, Chm, Nell1,
Nsdhl, Dync1h1, Sox4, Grip1, Hhat, Ssbp3, Bmp4, Mdh1, Adm, Arpp19, Gnas, Mcm4, F3, Arfrp1, Zfp462, Atp7a, Pdpk1, Elovl4, Dlc1, Coq3, Rad50, Ncam1, Fau, Apob, Pmm2,
Amdhd2, Sos1, Flna, Bmp2, Dbh, Fgf10, Slc25a26, Lmx1a, Uxs1, Mtor, Sav1, MORC2, Fgf16, Etv6, Hif1a, Slc6a9, Col3a1, Otulin, Tbk1, Dnmt1, Rspo3, Resp18, Mrps22, Col1a1, Dnmt3b,
Th, Fen1, Hhex, Zic3, Tyrp1, Sox9, Sptlc1, Gjb2, Epas1, Tfap2b, Egfr, Tmem100, Zfhx3, Dbr1, Kitl, Mcm3, Gli2, Nedd4, Thra, Nbn, Map2k4, Smg6, Senp6, Cradd, Trnau1ap,
Piga, Sall4, Dhps, Nop2, Kcnn2, Ctnna1, Dusp7, Rps20, Actb, Pparg, Mdm4, Slc19a1, Plxnb2, Stx3, Kat6b, Speg, Atp2a2, Ei24, Ramp2, Prdm15, Oca2, Hmox1, Copa, Prdm1, Tsix,
Herc2, Brca2, Psen1, Foxd3, Fth1, Ikbkg, Skap2, Ttn, Hmbs, Mcm7, Mecr, Ift20, Capn2, Mcm6, Tra2b, Pax6, Cyp51, Pdia3, Srebf2, Mbtps1, Igf2r, Mapk1, Cops3, Col4a1, Lig4,
Rps19, Wnt3, Oxsr1, Frs2, Pou5f1, Spen, Senp1, Ednrb, Taf1b, T, Ebp, Gata3, Cops8, Fzd5, Ikbkb, Slc40a1, Pkm, Dhx9, Fgfr1, Rbm39, Aip, Cenpa, Ncor2, Cdh2, Met,
Rpl38, Acvr1, Cfl1, Sgcd, Smn1, Smad4, Tnf, Tial1, Ddah1, Alx4, TP63, Supv3l1, Shb, Fasn, Utp3, Pot1a, Ccdc86, Casp8, Dph1, Uchl5, Kdm1a, Nr5a2, Map3k7, Adgrl2, Lcor,
Hlx, Ints15, Mgrn1, Napa, Ift172, Lmo4, Hnrnpu, Dhcr24, Fgfr3, Mapk14, Atp2b1, Egln1, Nodal, Ccbe1, Pop4
